histone H3Y41 kinase activity
Homo sapiens, Gene Ontology annotations

Catalysis of the reaction: histone H3-tyrosine (position 41) + ATP = histone H3-phosphotyrosine (position 41) + ADP. This reaction is the addition of a phosphate group to the tyrosine residue at position 41 of histone H3.

Identifier: GO:0035401
Synonyms: histone H3-Y41 kinase activity; histone kinase activity (H3-Y41 specific); histone tyrosine kinase activity (H3-Y41 specific); histone-tyrosine kinase activity (H3-Y41 specific)
Parent terms: is a protein tyrosine kinase activity; is a histone H3 kinase activity
Aspect: molecular function
Evidence codes: IDA direct assay

Genes annotated directly (1):
- JAK2 (Janus kinase 2): enables, IDA PMID:19783980
